Phenotype: chemical compound accumulation: increased (potassium(1+))
Species: Saccharomyces cerevisiae S288C
Database: Saccharomyces Genome Database phenotype annotations
Parent terms: is a chemical compound accumulation: increased

Genes whose perturbation gives this phenotype (16):
- AIM9 (Aim9p): null, systematic mutation set PMID:23151179
- ARV1 (sterol homeostasis protein ARV1): null, systematic mutation set PMID:23151179
- BUD31 (U2 snRNP complex subunit BUD31): null, systematic mutation set PMID:23151179
- EGO2 (Ego2p): null, systematic mutation set PMID:23151179
- HAL5 (protein kinase HAL5): overexpression, classical genetics, treated with LiCl (0.1M for 3 hours) PMID:10207057; overexpression, classical genetics, treated with NaCl (1M for 3 hours) PMID:10207057
- IRC10 (Irc10p): null, systematic mutation set PMID:23151179
- MDM36 (Mdm36p): null, systematic mutation set PMID:23151179
- PFD1 (prefolding complex chaperone subunit): null, systematic mutation set PMID:23151179
- REG1 (protein phosphatase regulator REG1): null, systematic mutation set PMID:23151179
- RPS7A (40S ribosomal protein eS7 RPS7A): null, systematic mutation set PMID:23151179
- SAT4 (serine/threonine protein kinase SAT4): overexpression, classical genetics, treated with LiCl (0.1M for 3 hours) PMID:10207057; overexpression, classical genetics, treated with NaCl (1M for 3 hours) PMID:10207057
- SCP160 (Scp160p): null, systematic mutation set PMID:23151179
- TLD1 (triglyceride-associated lipolysis regulator TLD1): overexpression, classical genetics, amphotericin B (0.2-0.3μg/ml), increased intracellular potassium levels in the AmB-treated overexpression strain compared to wt PMID:39245192
- TUP1 (chromatin-silencing transcriptional regulator TUP1): null, systematic mutation set PMID:23151179
- YDL159W-A (uncharacterized protein): null, systematic mutation set PMID:23151179
- YDR003W-A (uncharacterized protein): null, systematic mutation set PMID:23151179
